Organism: Homo sapiens
Source: miEAA, NPInter mature

microRNAs (30):
- hsa-miR-106a-3p
- hsa-miR-106b-3p
- hsa-miR-1263
- hsa-miR-138-2-3p
- hsa-miR-150-3p
- hsa-miR-17-3p
- hsa-miR-192-3p
- hsa-miR-20a-3p
- hsa-miR-20b-3p
- hsa-miR-3120-3p
- hsa-miR-3140-3p
- hsa-miR-320a-3p
- hsa-miR-320b
- hsa-miR-320c
- hsa-miR-320d
- hsa-miR-323a-3p
- hsa-miR-365a-3p
- hsa-miR-365b-3p
- hsa-miR-425-3p
- hsa-miR-433-3p
- hsa-miR-487a-3p
- hsa-miR-493-3p
- hsa-miR-519d-3p
- hsa-miR-526b-3p
- hsa-miR-545-3p
- hsa-miR-548t-5p
- hsa-miR-744-3p
- hsa-miR-9-3p
- hsa-miR-93-3p
- hsa-miR-96-3p

microRNA set: RBM11
